Organism: Homo sapiens
Source: Enrichr library Tissue Protein Expression from ProteomicsDB
Set type: proteins with high abundance in a cell line or tissue by mass spectrometry
Resource: https://www.proteomicsdb.org/

Genes (301):
SLC35B1, PIK3R4, CEACAM16, CTAG1A, COX10, ZNF793, BMP6, FGF11, KLHL18, ARHGAP24, RFC3, DCAF4, C1orf220, NACA4P, THADA, ZNF425, ZNF469, KIDINS220, WNT8A, DCLRE1B, EIF2B4, FAM182A, ATR, R3HCC1, MARK3,
ST6GALNAC4, ZNF329, SPATA12, LINC03122, NEK2, B9D2, KCTD19, IGFBP6, NLK, CERS5, FGFR3, PTGS1, SNCB, AHNAK2, PKMYT1, LIMK1, ESPNL, CYP2A13, COL17A1, EID1, DSE, DZIP1L, TNK2, DLC1, SACK1D,
ZNF765, OSGIN1, ZNF879, GPR107, CIP2A, PCDHB13, OAS2, ZNF688, MLST8, NPY5R, FASTKD5, ZSCAN4, TANK, FAR1, KCNS2, UBAC2, ZAN, PKIB, HMX2, SAMD7, ANKRD22, AUP1, ATAD3B, ALG8, CSNK1G3,
SMG1, EFCAB11, MELK, GLB1L3, MIDN, SIK3, MYNN, MBOAT2, TRIM54, CXorf58, GJB7, KLHL5, GPR55, ACVR2A, ZNF69, FITM2, SLC1A2, GGCX, ZFP3, TBC1D25, ABCA3, KRT6B, PCDHGA2, MS4A7, TYW2,
PDCD2L, BRAT1, PRECSIT, PRSS53, SLC25A22, SSX4, SLC9A5, RGS8, OR5AC1, AZI2, BEND2, PBOV1, KRT83, SLC7A8, ZSWIM7, ZNF100, TNK1, RGPD5, PET117, POLR3B, RTTN, ST6GALNAC3, AGPAT5, TMEM240, ZBTB48,
PGBD2, BBIP1, TRBC1, PIP5K1B, CDA, PATJ, GADD45B, CCL17, MST1R, CLEC3A, TGFBR1, ZNF773, CCNH, URB1, TMEM161A, PER3, MORC1, MAPK10, ZNF568, PRKAB2, CGRRF1, OR14J1, TLR4, WNK1, DBP,
ZNF737, CARD19, NCAPG2, MAP2K5, ARL4D, YPEL1, ORMDL2, OR4K13, SLC2A11, PORCN, PAQR7, BMP2K, SLC61A1, FAM27D1, SP9, DOCK11, AMPD1, SERPINB2, MAP3K11, SACK1C, DSCR8, OTX1, SLC7A1, SLC18A1, SIK1,
FAM194C, IL33R, TBX6, ZNF322, MAPKAP1, CCNQ, ANGPT1, PRM2, SPAG5, MSX1, KRT37, BFAR, ZNF10, USH1G, TEX9, THAP8, TMEM161B, COX6A2, IFNA10, ALG6, OLIG3, RBM46, ZNF675, SLC44A3, TSKS,
SACK1A, MINDY4B, YRDC, MNAT1, CDK3, SRD5A3, DOLK, WLS, ZNF341, INCENP, GJD2, FIRRM, SPNS3, GPR119, XRCC3, HERC2P3, MTRFR, MAP3K1, PCGF3, OSBPL3, PTGIR, FBXL14, MRPL36, GPAA1, KCNA2,
CENPP, PHF19, ZNF285, ETV4, CERS3, SYNPR, OAZ1, CCDC57, TAC1, VPS13D, KLHL20, SOX8, NPSR1, FOXO6, HOXC12, SH2D4B, HHAT, AURKB, CLEC12B, C5orf34, ULBP1, STK16, KPNA2, ACVR1, XBP1,
RIN1, EID2, AURKA, CLIP1, SLC14A2, ZNF367, MAGEA6, PCDHGA7, GRM8, CEP70, ITGB4, CLK2, UTP20, ARHGEF38, CCNT1, ZDHHC13, CDYL2, CCDC138, CFAP141, MED1, OR51Q1, PLEKHG7, NUP85, PTAR1, PTCD2,
ROM1, DYM, TRAF2, RCAN1, CCR4, ZFAND2A, DYNC2H1, RXRG, BDNF, PRAMEF1, ASCL2, LINC03042, PTDSS2, SLC38A2, BBS4, ACVR1B, HAS3, GTF2H2, SIAH2, ZEB1, ZNF37A, CDK6, TESK2, BTC, CRY2,
TM4SF20

Gene list: UTSCC73
